embryonic head epidermis (part 2 of 2)
Drosophila melanogaster, Alliance of Genome Resources curated wild-type expression

Epidermis of the embryonic head.

Identifier: FBbt:00005741
Parent terms: is a multicellular structure; part of embryonic epidermis
Child terms with annotated genes: embryonic dorsal pouch (98); ventral head epidermis (6)

Genes expressed here, continued:
- blo: (embryonic stage 13, RNA in situ); (embryonic stage 15, RNA in situ); 2 more
- skd: (embryonic stage 15, RNA in situ); (embryonic stage 16, RNA in situ); 2 more
- qsm (quasimodo): (embryonic stage 13, RNA in situ); (embryonic stage 16, RNA in situ); 2 more
- Pura: (embryonic stage 16, RNA in situ); (embryonic stage 14, RNA in situ); 2 more
- Gdi: (embryonic stage 13, RNA in situ); (embryonic stage 15, RNA in situ); 2 more
- ara: (embryonic stage 13, RNA in situ); (embryonic stage 14, RNA in situ); 2 more
- CG12075: (embryonic stage 15, RNA in situ); (embryonic stage 14, RNA in situ); 2 more
- ko: (embryonic stage 16, RNA in situ); (embryonic stage 13, RNA in situ); 2 more
- CG9411: (embryonic stage 13, RNA in situ); (embryonic stage 16, RNA in situ); 2 more
- Sce: (embryonic stage 15, immunohistochemistry) PMID:15147763; (embryonic stage 16, immunohistochemistry) PMID:15147763
- Cad96Ca: (embryonic stage 13, RNA in situ); (embryonic stage 14, RNA in situ); 2 more
- BaraA2: (embryonic stage 15, RNA in situ); (embryonic stage 13, RNA in situ); 2 more
- CG13699: (embryonic stage 13, RNA in situ); (embryonic stage 14, RNA in situ); 2 more
- Lrt: (embryonic stage 13, RNA in situ); (embryonic stage 15, RNA in situ); 2 more
- brk: (embryonic stage 14, RNA in situ); (embryonic stage 16, RNA in situ); 2 more
- Osi14: (embryonic stage 14, RNA in situ); (embryonic stage 15, RNA in situ); 2 more
- mld: (embryonic stage 13, RNA in situ); (embryonic stage 14, RNA in situ); 2 more
- CG14636: (embryonic stage 16, RNA in situ); (embryonic stage 13, RNA in situ); 2 more
- Rsod: (embryonic stage 14, RNA in situ); (embryonic stage 13, RNA in situ); 2 more
- esg: (embryonic stage 16, RNA in situ); (embryonic stage 15, RNA in situ); 2 more
- mas: (embryonic stage 16, RNA in situ); (embryonic stage 15, RNA in situ); 2 more
- E(spl)m7-HLH: (embryonic stage 15, RNA in situ); (embryonic stage 13, RNA in situ); 2 more
- CG10953: (embryonic stage 16, RNA in situ); (embryonic stage 15, RNA in situ); 2 more
- H15: (embryonic stage 13, RNA in situ); (embryonic stage 14, RNA in situ); 2 more
- RhoGEF64C: (embryonic stage 16, RNA in situ); (embryonic stage 13, RNA in situ); 2 more
- Muc11A: (embryonic stage 16, RNA in situ); (embryonic stage 14, RNA in situ); 2 more
- PTPMT1: (embryonic stage 16, RNA in situ); (embryonic stage 15, RNA in situ); 2 more
- Spn42De: (embryonic stage 13, RNA in situ); (embryonic stage 16, RNA in situ); 2 more
- CG1441: (embryonic stage 14, RNA in situ); (embryonic stage 15, RNA in situ); 2 more
- CG14253: (embryonic stage 14, RNA in situ); (embryonic stage 16, RNA in situ); 2 more
- CG5756: (embryonic stage 13, RNA in situ); (embryonic stage 14, RNA in situ); 2 more
- CG1806: (embryonic stage 13, RNA in situ); (embryonic stage 16, RNA in situ); 2 more
- CAP: (embryonic stage 16, RNA in situ); (embryonic stage 15, RNA in situ); 2 more
- CG30427: (embryonic stage 15, RNA in situ); (embryonic stage 16, RNA in situ); 2 more
- inaE: (embryonic stage 14, RNA in situ); (embryonic stage 15, RNA in situ); 2 more
- TwdlD: (embryonic stage 15, RNA in situ); (embryonic stage 13, RNA in situ); 2 more
- nw: (embryonic stage 13, RNA in situ); (embryonic stage 15, RNA in situ); 2 more
- drongo: (embryonic stage 13, RNA in situ); (embryonic stage 15, RNA in situ); 2 more
- CG13631: (embryonic stage 16, RNA in situ); (embryonic stage 15, RNA in situ); 2 more
- Lac: (embryonic stage 16, RNA in situ); (embryonic stage 15, RNA in situ); 2 more
- Ccp84Aa: (embryonic stage 14, RNA in situ); (embryonic stage 16, RNA in situ); 2 more
- Klp68D: (embryonic stage 14, RNA in situ); (embryonic stage 15, RNA in situ); 2 more
- TwdlL: (embryonic stage 16, RNA in situ); (embryonic stage 15, RNA in situ); 2 more
- CG17325: (embryonic stage 15, RNA in situ); (embryonic stage 16, RNA in situ); 2 more
- Lcp65Ac (Lcp65Ac): (embryonic stage 16, RNA in situ); (embryonic stage 14, RNA in situ); 2 more
- Osi6: (embryonic stage 14, RNA in situ); (embryonic stage 15, RNA in situ); 2 more
- tkv: (embryonic stage 15, RNA in situ); (embryonic stage 14, RNA in situ); 2 more
- Mvk (Mevalonate kinase): (embryonic stage 15, RNA in situ); (embryonic stage 16, RNA in situ); 2 more
- tup: (embryonic stage 14, RNA in situ); (embryonic stage 13, RNA in situ); 2 more
- CG6118: (embryonic stage 15, RNA in situ); (embryonic stage 14, RNA in situ); 2 more
- ush: (embryonic stage 14, RNA in situ); (embryonic stage 13, RNA in situ); 2 more
- SP1029: (embryonic stage 13, RNA in situ); (embryonic stage 15, RNA in situ); 2 more
- Shrm (Shroom): (embryonic stage 15, RNA in situ); (embryonic stage 16, RNA in situ); 2 more
- CG8089: (embryonic stage 13, RNA in situ); (embryonic stage 14, RNA in situ); 2 more
- Est17: (embryonic stage 15, RNA in situ); (embryonic stage 14, RNA in situ); 2 more
- Gbeta13F: (embryonic stage 14, RNA in situ); (embryonic stage 15, RNA in situ); 2 more
- Vajk4: (embryonic stage 16, RNA in situ); (embryonic stage 15, RNA in situ); 2 more
- Hexo1: (embryonic stage 14, RNA in situ); (embryonic stage 15, RNA in situ); 2 more
- NtR: (embryonic stage 16, RNA in situ); (embryonic stage 15, RNA in situ); 2 more
- Gld: (embryonic stage 15, RNA in situ); (embryonic stage 13, RNA in situ); 2 more
- igl: (embryonic stage 13, RNA in situ); (embryonic stage 16, RNA in situ); 2 more
- CG3108: (embryonic stage 15, RNA in situ); (embryonic stage 13, RNA in situ); 2 more
- Pal2: (embryonic stage 13, RNA in situ); (embryonic stage 14, RNA in situ); 2 more
- link: (embryonic stage 14, RNA in situ); (embryonic stage 15, RNA in situ); 2 more
- Sans: (embryonic stage 16, RNA in situ); (embryonic stage 13, RNA in situ); 2 more
- Meltrin: (embryonic stage 15, RNA in situ); (embryonic stage 14, RNA in situ); 2 more
- CG4702: (embryonic stage 15, RNA in situ); (embryonic stage 16, RNA in situ); 2 more
- toc: (embryonic stage 15, RNA in situ); (embryonic stage 16, RNA in situ); 2 more
- Vdup1: (embryonic stage 14, RNA in situ); (embryonic stage 16, RNA in situ); 2 more
- TwdlT: (embryonic stage 14, RNA in situ); (embryonic stage 15, RNA in situ); 2 more
- CG42331: (embryonic stage 14, RNA in situ); (embryonic stage 13, RNA in situ); 2 more
- mey: (embryonic stage 14, RNA in situ); (embryonic stage 13, RNA in situ); 2 more
- obst-A: (embryonic stage 13, RNA in situ); (embryonic stage 16, RNA in situ); 2 more
- ft: (embryonic stage 13, RNA in situ); (embryonic stage 14, RNA in situ); 2 more
- ninaC: (embryonic stage 16, RNA in situ); (embryonic stage 14, RNA in situ); 2 more
- crok: (embryonic stage 16, RNA in situ); (embryonic stage 15, RNA in situ); 2 more
- snsl: (embryonic stage 15, RNA in situ); (embryonic stage 14, RNA in situ); 2 more
- TwdlM: (embryonic stage 16, RNA in situ); (embryonic stage 14, RNA in situ); 2 more
- Tpc1 (Thiamine pyrophosphate carrier protein 1): (embryonic stage 13, RNA in situ); (embryonic stage 15, RNA in situ); 2 more
- Myo61F: (embryonic stage 16, RNA in situ); (embryonic stage 13, RNA in situ); 2 more
- osy: (embryonic stage 14, RNA in situ); (embryonic stage 13, RNA in situ); 2 more
- Glut4EF: (embryonic stage 13, RNA in situ); (embryonic stage 15, RNA in situ); 2 more
- CG13082 (uncharacterized protein): (embryonic stage 16, RNA in situ); (embryonic stage 15, RNA in situ); 2 more
- CG6847: (embryonic stage 15, RNA in situ); (embryonic stage 13, RNA in situ); 2 more
- Msr-110: (embryonic stage 14, RNA in situ); (embryonic stage 16, RNA in situ); 2 more
- lin-28: (embryonic stage 16, RNA in situ); (embryonic stage 14, RNA in situ); 2 more
- B-H2: (embryonic stage 13, RNA in situ); (embryonic stage 15, RNA in situ); 2 more
- NetB: (embryonic stage 16, RNA in situ); (embryonic stage 14, RNA in situ); 2 more
- dco: (embryonic stage 15, RNA in situ); (embryonic stage 16, RNA in situ); 2 more
- Sec61beta (Sec61 beta subunit): (embryonic stage 16, RNA in situ); (embryonic stage 15, RNA in situ); 2 more
- hid: (embryonic stage 14, RNA in situ); (embryonic stage 16, RNA in situ); 2 more
- Spn88Ea: (embryonic stage 15, RNA in situ); (embryonic stage 14, RNA in situ); 2 more
- alpha-Spec: (embryonic stage 14, RNA in situ); (embryonic stage 13, RNA in situ); 2 more
- CG33672: (embryonic stage 13, RNA in situ); (embryonic stage 16, RNA in situ); 2 more
- fkh (fork head): (embryonic stage 16, RNA in situ); (embryonic stage 14, RNA in situ); 2 more
- ttk: (embryonic stage 13, RNA in situ); (embryonic stage 16, RNA in situ); 2 more
- CG14427 (uncharacterized protein): (embryonic stage 16, RNA in situ); (embryonic stage 13, RNA in situ); 2 more
- CG7080 (uncharacterized protein): (embryonic stage 15, RNA in situ); (embryonic stage 13, RNA in situ); 2 more
- tfc: (embryonic stage 15, RNA in situ); (embryonic stage 13, RNA in situ); 2 more
- Cpr65Eb (Cuticular protein 65Eb): (embryonic stage 15, RNA in situ); (embryonic stage 14, RNA in situ); 2 more
- Ptr: (embryonic stage 16, RNA in situ); (embryonic stage 13, RNA in situ); 2 more
- sgl: (embryonic stage 15, RNA in situ); (embryonic stage 13, RNA in situ); 2 more
- obst-B: (embryonic stage 15, RNA in situ); (embryonic stage 14, RNA in situ); 2 more
- stv: (embryonic stage 14, RNA in situ); (embryonic stage 13, RNA in situ); 2 more
- CG1136: (embryonic stage 14, RNA in situ); (embryonic stage 13, RNA in situ); 2 more
- esn: (embryonic stage 14, RNA in situ); (embryonic stage 13, RNA in situ); 2 more
- pnt: (embryonic stage 15, RNA in situ); (embryonic stage 14, RNA in situ); 2 more
- Idgf4: (embryonic stage 13, RNA in situ); (embryonic stage 14, RNA in situ); 2 more
- CG13847: (embryonic stage 15, RNA in situ); (embryonic stage 16, RNA in situ); 2 more
- en: (embryonic stage 13, RNA in situ); (embryonic stage 14, RNA in situ); 2 more
- Sec61alpha: (embryonic stage 15, RNA in situ); (embryonic stage 13, RNA in situ); 2 more
- bark: (embryonic stage 15, RNA in situ); (embryonic stage 16, RNA in situ); 2 more
- ChLD3 (Chitin and LDLR binding deacetylase 3): (embryonic stage 15, RNA in situ); (embryonic stage 14, RNA in situ); 2 more
- Rtnl1: (embryonic stage 15, RNA in situ); (embryonic stage 13, RNA in situ); 2 more
- atl: (embryonic stage 15, RNA in situ); (embryonic stage 14, RNA in situ); 2 more
- Wnt4: (embryonic stage 14, RNA in situ); (embryonic stage 15, RNA in situ); 2 more
- Sema5c: (embryonic stage 13, RNA in situ); (embryonic stage 16, RNA in situ); 2 more
- CG7173: (embryonic stage 15, RNA in situ); (embryonic stage 14, RNA in situ); 2 more
- chn: (embryonic stage 15, RNA in situ); (embryonic stage 13, RNA in situ); 2 more
- Fatp1: (embryonic stage 13, RNA in situ); (embryonic stage 15, RNA in situ); 2 more
- rump: (embryonic stage 15, RNA in situ); (embryonic stage 13, RNA in situ); 2 more
- klu (klumpfuss): (embryonic stage 13, RNA in situ); (embryonic stage 16, RNA in situ); 2 more
- CG45065: (embryonic stage 15, RNA in situ); (embryonic stage 16, RNA in situ); 2 more
- CG10211: (embryonic stage 14, RNA in situ); (embryonic stage 13, RNA in situ); 2 more
- al: (embryonic stage 14, RNA in situ); (embryonic stage 13, RNA in situ); 2 more
- e (ebony): (embryonic stage 16, RNA in situ); (embryonic stage 14, RNA in situ); 2 more
- IP3K2: (embryonic stage 14, RNA in situ); (embryonic stage 16, RNA in situ); 2 more
- AlaRS: (embryonic stage 15, RNA in situ); (embryonic stage 13, RNA in situ); 2 more
- Spred: (embryonic stage 16, RNA in situ); (embryonic stage 13, RNA in situ); 2 more
- Pgant1: (embryonic stage 15, RNA in situ); (embryonic stage 14, RNA in situ); 2 more
- rpr: (embryonic stage 14, RNA in situ); (embryonic stage 13, RNA in situ); 2 more
- qless: (embryonic stage 13, RNA in situ); (embryonic stage 15, RNA in situ); 2 more
- CG6398: (embryonic stage 13, RNA in situ); (embryonic stage 16, RNA in situ); 2 more
- CG1572: (embryonic stage 13, RNA in situ); (embryonic stage 15, RNA in situ); 2 more
- babos: (embryonic stage 13, RNA in situ); (embryonic stage 14, RNA in situ); 2 more
- CG10348: (embryonic stage 14, RNA in situ); (embryonic stage 15, RNA in situ); 2 more
- 18w: (embryonic stage 14, RNA in situ); (embryonic stage 16, RNA in situ); 2 more
- CG13875: (embryonic stage 14, RNA in situ); (embryonic stage 16, RNA in situ); 2 more
- TP53INP: (embryonic stage 16, RNA in situ); (embryonic stage 14, RNA in situ); 2 more
- NetA: (embryonic stage 16, RNA in situ); (embryonic stage 14, RNA in situ); 2 more
- v: (embryonic stage 16, RNA in situ); (embryonic stage 15, RNA in situ); 2 more
- CG4194: (embryonic stage 16, RNA in situ); (embryonic stage 15, RNA in situ); 2 more
- AMPdeam: (embryonic stage 13, RNA in situ); (embryonic stage 16, RNA in situ); 2 more
- CG42305: (embryonic stage 16, RNA in situ); (embryonic stage 13, RNA in situ); 2 more
- btsz: (embryonic stage 14, RNA in situ); (embryonic stage 16, RNA in situ); 2 more
- alphaCOP: (embryonic stage 14, RNA in situ); (embryonic stage 16, RNA in situ); 2 more
- CG43980 (uncharacterized protein): (embryonic stage 13, RNA in situ); (embryonic stage 16, RNA in situ); 2 more
- twz: (embryonic stage 13, RNA in situ); (embryonic stage 15, RNA in situ); 2 more
- mab-21: (embryonic stage 15, RNA in situ); (embryonic stage 16, RNA in situ); 2 more
- CG10126: (embryonic stage 15, RNA in situ); (embryonic stage 13, RNA in situ); 2 more
- dyl: (embryonic stage 13, RNA in situ); (embryonic stage 16, RNA in situ); 2 more
- Arp1: (embryonic stage 13, RNA in situ); (embryonic stage 14, RNA in situ); 2 more
- fj: (embryonic stage 14, RNA in situ); (embryonic stage 13, RNA in situ); 2 more
- CG11353: (embryonic stage 15, RNA in situ); (embryonic stage 14, RNA in situ); 2 more
- CG5455: (embryonic stage 13, RNA in situ); (embryonic stage 16, RNA in situ); 2 more
- ASPP: (embryonic stage 14, RNA in situ); (embryonic stage 13, RNA in situ); 2 more
- ed: (embryonic stage 15, RNA in situ); (embryonic stage 13, RNA in situ); 2 more
- RhoGAP18B: (embryonic stage 15, RNA in situ); (embryonic stage 14, RNA in situ); 2 more
- CG12017: (embryonic stage 16, RNA in situ); (embryonic stage 14, RNA in situ); 2 more
- CG6739: (embryonic stage 14, RNA in situ); (embryonic stage 15, RNA in situ); 2 more
- CG15282: (embryonic stage 13, RNA in situ); (embryonic stage 16, RNA in situ); 2 more
- Tsp42Ej: (embryonic stage 14, RNA in situ); (embryonic stage 13, RNA in situ); 2 more
- rtet: (embryonic stage 16, RNA in situ); (embryonic stage 14, RNA in situ); 2 more
- CG9691 (uncharacterized protein): (embryonic stage 13, RNA in situ); (embryonic stage 15, RNA in situ); 2 more
- hoka: (embryonic stage 14, RNA in situ); (embryonic stage 13, RNA in situ); 2 more
- mlt: (embryonic stage 14, RNA in situ); (embryonic stage 15, RNA in situ); 2 more
- btd: (embryonic stage 15, RNA in situ); (embryonic stage 14, RNA in situ); 2 more
- reb: (embryonic stage 13, RNA in situ); (embryonic stage 14, RNA in situ); 2 more
- Hmgcr (HMG Coenzyme A reductase): (embryonic stage 13, RNA in situ); (embryonic stage 14, RNA in situ); 2 more
- CG16959: (embryonic stage 14, RNA in situ); (embryonic stage 16, RNA in situ); 2 more
- CG4440: (embryonic stage 14, RNA in situ); (embryonic stage 16, RNA in situ); 2 more
- Pdss2: (embryonic stage 14, RNA in situ); (embryonic stage 13, RNA in situ); 2 more
- LamC: (embryonic stage 16, RNA in situ); (embryonic stage 15, RNA in situ); 2 more
- rhi: (embryonic stage 14, RNA in situ); (embryonic stage 15, RNA in situ); 2 more
- Gfat1: (embryonic stage 14, RNA in situ); (embryonic stage 15, RNA in situ); 2 more
- CG43386: (embryonic stage 15, RNA in situ); (embryonic stage 13, RNA in situ); 2 more
- CG15239: (embryonic stage 16, RNA in situ); (embryonic stage 14, RNA in situ); 2 more
- St1: (embryonic stage 14, RNA in situ); (embryonic stage 16, RNA in situ); 2 more
- E(spl)m3-HLH: (embryonic stage 13, RNA in situ); (embryonic stage 15, RNA in situ); 2 more
- CG31626: (embryonic stage 14, RNA in situ); (embryonic stage 13, RNA in situ); 2 more
- Cda5: (embryonic stage 13, RNA in situ); (embryonic stage 16, RNA in situ); 2 more
- ImpL1: (embryonic stage 14, RNA in situ); (embryonic stage 15, RNA in situ); 2 more
- smal (smoke alarm): (embryonic stage 13, RNA in situ); (embryonic stage 15, RNA in situ); 2 more
- Oatp33Eb: (embryonic stage 14, RNA in situ); (embryonic stage 16, RNA in situ); 2 more
- Dap160: (embryonic stage 13, RNA in situ); (embryonic stage 16, RNA in situ); 2 more
- Cht2: (embryonic stage 14, RNA in situ); (embryonic stage 16, RNA in situ); 2 more
- qtc: (embryonic stage 15, RNA in situ); (embryonic stage 14, RNA in situ); 2 more
- snu: (embryonic stage 15, RNA in situ); (embryonic stage 13, RNA in situ); 2 more
- DAAM: (embryonic stage 13, RNA in situ); (embryonic stage 16, RNA in situ); 2 more
- trbl: (embryonic stage 16, RNA in situ); (embryonic stage 15, RNA in situ); 2 more
- mthl9: (embryonic stage 15, RNA in situ); (embryonic stage 16, RNA in situ); 2 more
- Ugt50B3: (embryonic stage 16, RNA in situ); (embryonic stage 14, RNA in situ); 2 more
- Prps (Phosphoribosyl pyrophosphate synthetase): (embryonic stage 13, RNA in situ); (embryonic stage 14, RNA in situ); 2 more
- Osi24: (embryonic stage 16, RNA in situ); (embryonic stage 13, RNA in situ); 2 more
- jbug: (embryonic stage 15, RNA in situ); (embryonic stage 16, RNA in situ); 2 more
- Np: (embryonic stage 14, RNA in situ); (embryonic stage 15, RNA in situ); 2 more
- Dll: (embryonic stage 15, RNA in situ); (embryonic stage 16, RNA in situ); 2 more
- Doc2: (embryonic stage 14, RNA in situ); (embryonic stage 15, RNA in situ); 2 more
- MsrA: (embryonic stage 14, RNA in situ); (embryonic stage 15, RNA in situ); 2 more
- Cam: (embryonic stage 13, RNA in situ); (embryonic stage 15, RNA in situ); 2 more
- Tsp74F (Tetraspanin 74F): (embryonic stage 14, RNA in situ); (embryonic stage 13, RNA in situ); 2 more
- Ect3: (embryonic stage 16, RNA in situ); (embryonic stage 15, RNA in situ); 2 more
- Dg: (embryonic stage 15, RNA in situ); (embryonic stage 13, RNA in situ); 2 more
- CG45064: (embryonic stage 14, RNA in situ); (embryonic stage 16, RNA in situ); 2 more
- CG7264: (embryonic stage 16, RNA in situ); (embryonic stage 15, RNA in situ); 2 more
- CG2812: (embryonic stage 16, RNA in situ); (embryonic stage 13, RNA in situ); 2 more
- Optix: (embryonic stage 14, RNA in situ); (embryonic stage 15, RNA in situ); 2 more
- Cpr100A: (embryonic stage 15, RNA in situ); (embryonic stage 14, RNA in situ); 2 more
- kni: (embryonic stage 16, RNA in situ); (embryonic stage 15, RNA in situ); 2 more
- dachs: (embryonic stage 15, RNA in situ); (embryonic stage 16, RNA in situ); 2 more
- TwdlE (TweedleE): (embryonic stage 16, RNA in situ); (embryonic stage 14, RNA in situ); 2 more
- ImpL2 (Ecdysone-inducible gene L2): (embryonic stage 13, RNA in situ); (embryonic stage 14, RNA in situ); 2 more
- qua: (embryonic stage 14, RNA in situ); (embryonic stage 13, RNA in situ); 2 more
- dlp: (embryonic stage 13, RNA in situ); (embryonic stage 14, RNA in situ); 2 more
- Akap200: (embryonic stage 14, RNA in situ); (embryonic stage 13, RNA in situ); 2 more
- Cpr62Bc: (embryonic stage 16, RNA in situ); (embryonic stage 14, RNA in situ); 2 more
- apt: (embryonic stage 15, RNA in situ); (embryonic stage 16, RNA in situ); 2 more
- CG10939: (embryonic stage 13, RNA in situ); (embryonic stage 15, RNA in situ); 2 more
- CG46385: (embryonic stage 13, RNA in situ); (embryonic stage 16, RNA in situ); 2 more
- nahoda: (embryonic stage 13, RNA in situ); (embryonic stage 15, RNA in situ); 2 more
- ps: (embryonic stage 15, RNA in situ); (embryonic stage 14, RNA in situ); 2 more
- GEFmeso: (embryonic stage 14, RNA in situ); (embryonic stage 15, RNA in situ); 2 more
- gem: (embryonic stage 13, RNA in situ); (embryonic stage 15, RNA in situ); 2 more
- egl: (embryonic stage 16, RNA in situ); (embryonic stage 13, RNA in situ); 2 more
- CG8306: (embryonic stage 15, RNA in situ); (embryonic stage 13, RNA in situ); 2 more
- CG8788: (embryonic stage 13, RNA in situ); (embryonic stage 14, RNA in situ); 2 more
- mwh: (embryonic stage 13, RNA in situ); (embryonic stage 15, RNA in situ); 2 more
- CG3842: (embryonic stage 14, RNA in situ); (embryonic stage 16, RNA in situ); 2 more
- CG11200: (embryonic stage 14, RNA in situ); (embryonic stage 16, RNA in situ); 2 more
- CG13297: (embryonic stage 14, RNA in situ); (embryonic stage 15, RNA in situ); 2 more
- mew: (embryonic stage 15, RNA in situ); (embryonic stage 16, RNA in situ); 2 more

Further genes annotated to more specific terms (43):
- caup (caupolican)
- lov (jim lovell)
- lbe (ladybird early)
- CG6040 (uncharacterized protein)
- cnc (cap-n-collar)
- Tsf2 (Transferrin 2)
- Ddc (Dopa decarboxylase)
- CG10359 (uncharacterized protein)
- mmd (mind-meld)
- oc (ocelliless)
- frac (faulty attraction)
- CG17780 (uncharacterized protein)
- Nepl15 (Neprilysin-like 15)
- CG42319 (uncharacterized protein)
- CG10657 (uncharacterized protein)
- Pgant2 (Polypeptide N-Acetylgalactosaminyltransferase 2)
- Tb (Tubby)
- Fatp2 (Fatty acid transport protein 2)
- Epg5 (ectopic P-granules autophagy protein 5)
- CG12268 (uncharacterized protein)
- CrebA (Cyclic-AMP response element binding protein A)
- CG4511 (uncharacterized protein)
- knk (knickkopf)
- CG17786 (uncharacterized protein)
- Cpr97Ea (Cuticular protein 97Ea)
- mid (midline)
- Aldh-III (Aldehyde dehydrogenase type III)
- dan (distal antenna)
- MSBP (membrane steroid binding protein)
- ems (empty spiracles)
- CG8736 (uncharacterized protein)
- CG8388 (uncharacterized protein)
- CG8927 (uncharacterized protein)
- CG17781 (uncharacterized protein)
- CG8312 (uncharacterized protein)
- rib (ribbon)
- E(spl)mbeta-HLH (Enhancer of split mbeta, helix-loop-helix)
- CG42748 (uncharacterized protein)
- Qsox1 (Quiescin sulfhydryl oxidase 1)
- pot (papillote)
- ss (spineless)
- CG34375 (uncharacterized protein)
- Pepck1 (Phosphoenolpyruvate carboxykinase 1)
